Organism: Homo sapiens
Source: Harmonizome dataset GO Biological Process Annotations 2025
Set type: biological process
Association: gene-biological process associations from curated gene annotations
Measurement: association by literature curation

Genes (51):
- FOXP1 (forkhead box P1)
- LGALS9 (galectin 9)
- JAK3 (Janus kinase 3)
- IRAK3 (interleukin 1 receptor associated kinase 3)
- SLAMF1 (signaling lymphocytic activation molecule family member 1)
- ISL1 (ISL LIM homeobox 1)
- CD47 (CD47 molecule)
- CMKLR1 (chemerin chemokine-like receptor 1)
- SCIMP (SLP adaptor and CSK interacting membrane protein)
- TLR9 (toll like receptor 9)
- TIRAP (TIR domain containing adaptor protein)
- LILRB1 (leukocyte immunoglobulin like receptor B1)
- IFNG (interferon gamma)
- TLR8 (toll like receptor 8)
- TIGIT (T cell immunoreceptor with Ig and ITIM domains)
- IL23R (interleukin 23 receptor)
- MEFV (MEFV innate immunity regulator, pyrin)
- LILRA5 (leukocyte immunoglobulin like receptor A5)
- C1QBP (complement C1q binding protein)
- MAPK11 (mitogen-activated protein kinase 11)
- PIBF1 (progesterone immunomodulatory binding factor 1)
- TNFSF4 (TNF superfamily member 4)
- THBS1 (thrombospondin 1)
- IL17F (interleukin 17F)
- AGER (advanced glycosylation end-product specific receptor)
- CD40LG (CD40 ligand)
- PLCG2 (phospholipase C gamma 2)
- DEFB124 (defensin beta 124)
- LAPTM5 (lysosomal protein transmembrane 5)
- IL16 (interleukin 16)
- TLR4 (toll like receptor 4)
- TLR3 (toll like receptor 3)
- HLA-G (major histocompatibility complex, class I, G)
- PLCB1 (phospholipase C beta 1)
- IL12B (interleukin 12B)
- MAPK14 (mitogen-activated protein kinase 14)
- HMGB1 (high mobility group box 1)
- SYK (spleen associated tyrosine kinase)
- HSPD1 (heat shock protein family D (Hsp60) member 1)
- MAST2 (microtubule associated serine/threonine kinase 2)
- IL10 (interleukin 10)
- IRF5 (interferon regulatory factor 5)
- IL23A (interleukin 23 subunit alpha)
- CCR7 (C-C motif chemokine receptor 7)
- LTB (lymphotoxin beta)
- TLR2 (toll like receptor 2)
- RIPK2 (receptor interacting serine/threonine kinase 2)
- CCL19 (C-C motif chemokine ligand 19)
- CLEC7A (C-type lectin domain containing 7A)
- HLA-B (major histocompatibility complex, class I, B)
- MDK (midkine)

Set: regulation of interleukin-12 production
Any process that modulates the frequency, rate, or extent of interleukin-12 production. (Gene Ontology, GO_0032655)
Link: http://amigo.geneontology.org/amigo/term/GO:0032655
